Organism: Caenorhabditis elegans
Source: WormBase phenotype annotations

Genes whose perturbation gives this phenotype (4):
- hda-4 (Histone deacetylase 4): (RNAi) WBPaper00039939
- casy-1 (Calsyntenin C-terminal domain-containing protein;Secreted calsyntenin-1): (allele) WBPaper00031647
- cng-3 (Cyclic nucleotide-binding domain-containing protein): (allele) WBPaper00055345
- slo-2 (RCK N-terminal domain-containing protein): (allele) WBPaper00055345

Phenotype: temperature learning variant
Wild-type animals will exhibit an altered temperature preference based on food/temperature conditioning. Temperature learning variants do not exhibit altered responses to temperature after conditioning compared to control animals.
Identifier: WBPhenotype:0002156
Parent terms: is a associative learning variant
